# Alport syndrome 3A

Organism: Homo sapiens
Source: Rat Genome Database disease ontology annotations
Evidence codes: EXP inferred from experiment; IAGP association of genotype and phenotype

An Alport syndrome that has material basis in heterozygous mutation in the COL4A3 gene.

Genes annotated directly (4):
- MYH9 (myosin heavy chain 9): IAGP PMID:12500226
- COL4A3 (collagen type IV alpha 3 chain): EXP from CTD; IAGP from OMIM; IAGP from ClinVar PMID:12028435; 3 more
- COL4A5 (collagen type IV alpha 5 chain): IAGP from ClinVar PMID:12028435
- COL4A4 (collagen type IV alpha 4 chain): IAGP from ClinVar; IAGP from ClinVar PMID:11375996; IAGP from ClinVar PMID:12028435; 5 more

Identifier: DOID:0110032
Synonyms: ALPORT SYNDROME, AUTOSOMAL-DOMINANT; ATS3A; AUTOSOMAL DOMINANT ALPORT SYNDROME; autosomal dominant Alport syndrome 3A; renal failure, and sensorineural hearing loss
Parent terms: is a autosomal dominant disease; is a Alport syndrome
